Organism: Mus musculus
Source: Enrichr library MGI Mammalian Phenotype 2017
Set type: genes associated with a phenotype

Genes (54):
Abcd2 Adamts4 Afg3l2 App Aspa Atp13a2 Bad Bcl2l11 Bid Bmi1 Clcn3 Cln3 Cln8 Cntn1 Ctsf Dnajc5 Dst Eef1a2 Galc Gfap Glb1 Htt Il6 Inpp4a Jam3
Lbr Lgi1 Lrp5 Myo7a Ndufs4 Notch3 Npas4 Cnp Ntrk2 Opa1 Pdgfb Pi4k2a Pitrm1 Plp1 Ppargc1a Prnp Slc33a1 Smpd1 Sox10 Sp4 Sparcl1 Stmn1 Tinf2 Tor1a Trib2
Vac14 Vcp Vps13a Zfp106

Set: MP:0002183 gliosis
